GO term: transsulfuration
Species: Macaca mulatta
Database: Gene Ontology annotations
Description: The interconversion of homocysteine and cysteine via cystathionine. In contrast with enteric bacteria and mammals, Saccharomyces cerevisiae has two transsulfuration pathways employing two separate sets of enzymes.
Identifier: GO:0019346
Synonyms: transsulphuration
Parent terms: is a homocysteine metabolic process; is a proteinogenic amino acid metabolic process
Aspect: biological process
Evidence codes: IEA electronic annotation

Genes annotated directly (2):
- CTH (cystathionine gamma-lyase): involved in, IEA
- MTHFD1 (methylenetetrahydrofolate dehydrogenase, cyclohydrolase and formyltetrahydrofolate synthetase 1): involved in, IEA
